Excalfactoria chinensis: curated Gene Ontology annotations
Source: UniProt-GOA
Evidence codes: ISS sequence or structural similarity

extracellular region (cellular component, GO:0005576)
- MSTN (Growth/differentiation factor 8): located in, ISS

muscle cell proliferation (biological process, GO:0033002)
- MSTN: involved in, ISS

negative regulation of myoblast proliferation (biological process, GO:2000818)
- MSTN: involved in, ISS

negative regulation of satellite cell differentiation (biological process, GO:1902725)
- MSTN: involved in, ISS

negative regulation of skeletal muscle satellite cell proliferation (biological process, GO:1902723)
- MSTN: involved in, ISS
